# phosphatidylinositol-3,4-bisphosphate 3-phosphatase activity

Organism: Macaca mulatta
Source: Gene Ontology annotations
Aspect: molecular function
Evidence codes: IEA electronic annotation

Catalysis of the reaction: 1-phosphatidyl-1D-myo-inositol 3,4-bisphosphate + H2O = 1-phosphatidyl-1D-myo-inositol 4-phosphate + phosphate.

Genes annotated directly (1):
- PTEN (phosphatase and tensin homolog): enables, IEA

Identifier: GO:0051800
Parent terms: is a phosphatidylinositol-3,4-bisphosphate phosphatase activity
